# E2F1 (E2F transcription factor 1)

Organism: Homo sapiens
Source: ChEA3 tissue library, brain
Content: genes co-expressed with the factor in samples of this tissue

Co-expressed genes (300):
MCM5, TK1, KIF17, MCM4, PFN1, BAK1P1, HMGA1, AK8, EIF4A1, ELF4, LMNB2, ACTN4, TRIM28, HDGF, PTBP1, BYSL, EIF4G1, IRAK1, RALY, TMEM109, LRRC59, VCP, PLP2, SLC1A5, NIBAN2,
SLC4A2, EIF5A, PPP1R14B, BORCS8-MEF2B, MYBL2, POLD1, TKT, MSN, MLEC, FLNA, SRSF1, KHSRP, SEPTIN9, C1orf74, ASF1B, AC118758.1, MYO1C, GANAB, P4HB, H2BC10, TAGLN2, DDX11, CALR, FXYD5, TCF3,
RP11-23F23.3, H2BC12, RRM2, CAVIN1, YBX1, EIF3B, VARS1, ITPR3, SURF4, TCF19, TPM4, SEC61A1, UQCRC1, MTA2, FLNC, FSCN1, SLC39A14, KRT80, RANGAP1, FOSL1, SLC39A1, GTF3C5, DNAAF5, SHC1, PIEZO1,
H2BC17, LMAN2, DHFR, RP11-640N20.6, GJD3, PERM1, SNRPB, HNRNPM, MAPKAPK2, DYNC2I2, HNRNPUL1, SZRD1, SRM, H3C10, PTTG1IP, SSRP1, IGFBPL1, ACTN1, LOXL1, PRMT1, GALE, SBNO2, LMNB1, PDIA4, GNAI2,
FOXL1, UHRF1, MYOF, CCT7, TCIRG1, CFL1, AKR1C7P, H3C7, PKM, RFT1, HNRNPK, NUP188, WDR1, TFDP1, VIM, PXN, RCC2, TFIP11, ITGA3, CD151, SERBP1, H4C6, EHBP1L1, PKMYT1, SH3GL1,
H3C13, TRAF4, RPL8, G6PD, DBN1, SDC1, ILF3, PLEKHG4, PABPC1, ICMT, H2AC7, H4C2, CCND1, HNRNPF, SYDE1, MCL1, HDLBP, TLN1, TPM3, H2BC11, S100A6, PRDX1, RAVER1, ECE1, CYC1,
PHB2, U2AF2, RAD23B, TGFB1, RP11-253M7.3, ACLY, CNOT12, TXNRD1, DLL3, KCNN4, CTD-2228K2.1, FBH1, KPNB1, UBE2S, TMEM115, S100A16, PES1, GGT8P, PALM2AKAP2, JPT2, H3C15, H3C14, APEH, ARPC1B, ADRM1,
RPSA, HNRNPL, NES, PCNA, TRBV7-3, RPLP0, MYH9, SND1, EEF1D, CTNNAL1, HCG4P7, LAMP1, ESYT1, AHCY, TEAD2, LASP1, CDKN2A, CHTF8, DDX43P3, PHF19, FADS2, CTB-60B18.22, LOXL2, H2BC9, AC073621.2,
H3C1, CGB8, ITGB3, TUBB4B, HOXD11, DDX39A, H4C13, AKT1, S100A3, PDIA3, RP11-573D15.1, KDELR2, RPN1, KIRREL1, SLC16A3, ABCF3, AC004231.7, STOML2, CDT1, ITGA5, NT5DC2, H2BC13, H4C14, CAV1, TNFRSF12A,
ATAD3A, RP11-153F5.3, PGD, SIGMAR1, PPIF, PSMD2, PADI3, LGALS1, DAG1, TXNDC5, PKDCC, H2BC14, IGSF23, PDIA6, SLC3A2, RBM14, DAZAP1, PRSS23, PHC2, H3C2, HNRNPAB, NT5E, SLC52A2, PA2G4, RAB34,
ORM2, APH1A, LINC00265-2P, TRGV7, MSC, CERS2, SCRIB, H2BC4, H3C8, FUS, PPM1G, DUT, QSOX1, GALNT2, MAZ, FLII, TSPAN4, HOXD13, FNTB, EEF2, CD276, SQOR, PPAN-P2RY11, TMED9, HCFC1,
NUP205, RPS2P5, RPS17, H4C11, NCLN, RBM3, TOMM20P2, ARHGDIA, TMCO4, TSSK5P, PPP1CA, CD63, TUBB6, NUCLEOLIN, CAPN2, POFUT1, PGAM1, PPP4C, RAC2, CTB-60B18.15, TMPRSS15, RP11-432M8.11, ABL1, CAVIN3, SLC25A10
